Transcription factor: ZNF26 (zinc finger protein 26)
Species: Homo sapiens
Database: ChEA3 tissue library, lymphatic
Content: genes co-expressed with the factor in samples of this tissue

Co-expressed genes (300):
HNRNPA1P54, SLC35E3, MGAT4C, ETFBKMT, RP11-307A17.2, METTL21A, C2CD3, GUSBP3, ZBTB8B, RP11-74M13.4, CTD-2521M24.4, ZNF431, FAM227A, TBC1D8B, ZNF814, RP11-2I17.1, TRIM72, ZFP42, TSSC2, ZNF382, MPV17L, ORC4, SHISA9, GALR1, GDPGP1,
CYSLTR1, TUT4, COA1, ZNF273, ASTN2, MIPOL1, KPNA5, POLR2J2, PPIL6, AC010287.1, ICA1L, CFAP54, TMEM45A, RPAP2, HERC2P8, FAM228B, CYP27C1, HERC2P5, ZNF493, POLR2J3, LRTOMT, KCNK12, ZNF793, TRIM73, TAS2R4,
ZNF791, ARL17B, NRDE2, RP11-44M6.3, C15orf40, RP11-44F14.1, ARID1B, BLOC1S6, LRAT, ZNF506, MYO18A, ZNF713, HYPK, TMEM78, SLC36A2, STAG3L2, LLNLF-187D8.1, HLA-DQA1, CIMIP5, SLC16A7, ZNF70, ADAMTSL3, TRMT10B, KRABD5, RBFOX3,
VPS53, PDE6A, L2HGDH, PPIAL4G, TMEM212, SPATA31G1, CDH7, CFAP97D1, RP11-12J10.3, FSIP2, NOS1, GABPB2, ASB3, PPP5D1P, PGBD4, RAD51D, TBC1D32, SAG, SPDYE16, HINFP, DMTF1, OLA1P3, ZNF587, C2orf81, TTC34,
DDX50P1, CTC-281F24.3, FAM241A, CCDC30, MORC4, ZNF257, ZNF169, BORCS8, RP11-583F2.1, CFAP221, C12orf76, XKR9, RSKR, ZNF766, C4orf36, RP11-354K4.1, PCDHA4, AL590235.1, OPHN1, ATP9B, RIC3, BCAS4, MTRFR, GOSR1, LRRC57,
RP11-1016B18.1, TMEM182, RHD, CACNG8, WDPCP, KIAA1328, TMEM154, P2RX5-TAX1BP3, ZNF549, METTL2B, WDR17, TSPAN10, RP11-503N18.5, WDR97, MAB21L3, ZBTB8A, RP11-346I3.2, AC016712.1, YAF2, TMEM145, RDH13, PGM5P2, NANOG, YWHAQP5, RAD51B,
ZNF789, TNRC6B, ZNF527, ZNF708, SPINK9, SLC15A1, ACBD7, EYS, MLANA, ATAD3C, ZNF226, RP1-34L19.1, PCDHA9, ATF7IP, XKR6, HTN3, ZNF667, ST8SIA5, RPS20P22, ASH1L, KCNA7, ELMOD3, CCDC122, MARVELD3, ZKSCAN3,
FRRS1L, CYP4F8, TCTN1, KRTAP9-6, FOXL2NB, XPNPEP3, LPO, ZC3H8, SFT2D2, RIMS2, SPATA31A7, CEP126, SLC60A2, ANKRD44, SMG1, UQCRHL, AC004813.1, STK33, HAP1, CICP27, ZNF556, SLC28A2, ZNF264, SLC24A2, POU5F2,
AMER2, ZFP14, CTD-2206N4.4, ZNF396, ZNF121, FAAP24, TRPM7, MAST1, ITSN2, ANKLE2, MCF2L2, CARF, TMC2, RSPH3, CATSPERG, RP1-296G17.3, GON4L, CRYBB2P1, ZNF554, PCDHB1, CA6, CATSPER2, RPSAP48, NPIPB4, RNFT2,
ZDHHC15, IRAK1BP1, TRIM38, ZRSR2P1, TERF1, BCL11A, ZNF426, CSPG4P12, ANKRD36B, NOPCHAP1, ZDHHC24, FRK, AC010886.2, RPS6P20, RP11-586D19.1, INTS6, AGO3, RP11-617J18.1, PDE4C, KIAA2012, MS4A10, SHISAL2A, TPH1, CCNB3P1, SNX22,
ACOT11, SP100, ZNF283, ATP2B1, SLC22A20P, HVCN1, CEACAM22P, IARS2P1, OR51E2, POU5F1B, EXOSC6, RP11-339B9.1, TYW5, ALG11, ZNF66, MYLK3, C6orf163, CCDC90B, GRM6, MYCBP2, DISP2, SMG1P4, CNNM2, AP006285.1, AP006285.2,
TMEM67, LINC03042, CTD-3105H18.14, METTL22, LPIN1, HTN1, CCDC158, MSH5, TCEANC2, HLA-V, RP11-111M22.2, ZNF674, LCTL, TNFRSF13C, OGG1, LINC02898, PABIR3, BNIP3P28, AC009967.3, RP11-455G16.1, ZNF850, FTO, RASEF, STPG1, CLNK
